# Progenitor cell, Bronchus

Organism: Homo sapiens
Source: CellMarker 2.0
Tissue: Bronchus
Condition: normal

Marker genes (2):
- SOX2 (SRY-box transcription factor 2): experiment (PMID 33500718)
- SOX9 (SRY-box transcription factor 9): experiment (PMID 33500718)

Cell Ontology: CL:0011026
Papers: Clinical analysis and pluripotent stem cell-based model reveal possible impacts of ACE2 and lung progenitor cell on infants vulnerable to COVID-24. Theranostics 2021 (PMID 33500718)
